# inhibitory MHC class Ib receptor activity

Organism: Mus musculus
Source: Gene Ontology annotations
Aspect: molecular function
Evidence codes: ISO sequence orthology

Combining with a MHC class Ib protein complex to mediate signaling that inhibits activation of a lymphocyte.

Genes annotated directly (1):
- Klrc1 (killer cell lectin-like receptor subfamily C, member 1): enables, ISO

Further genes annotated to more specific terms (1):
- Klrd1 (killer cell lectin-like receptor, subfamily D, member 1)

Identifier: GO:0062080
Parent terms: is a MHC class Ib receptor activity
Child terms with annotated genes: HLA-E specific inhibitory MHC class Ib receptor activity (2)
